combined immunodeficiency due to POLE2 deficiency
Homo sapiens, GenCC gene-disease validity submissions

Identifier: MONDO:0800128

Genes (1):
- POLE2 (DNA polymerase epsilon 2, accessory subunit): limited (autosomal recessive, ClinGen) PMID:26365386 PMID:36402816
